Disease: lesion of sciatic nerve
Species: Rattus norvegicus
Database: Rat Genome Database disease ontology annotations
Identifier: DOID:12528
Synonyms: sciatic nerve lesion; sciatic nerve lesions
Parent terms: is a mononeuritis of lower limb
Child terms with annotated genes: sciatic neuropathy (141)
Evidence codes: IEP expression pattern

Genes annotated directly (6):
- Bag1 (BAG cochaperone 1): IEP PMID:23108487
- Ca3 (carbonic anhydrase 3): treatment, IEP PMID:7969243
- Rgs3 (regulator of G-protein signaling 3): IEP PMID:14550772
- Rgs4 (regulator of G-protein signaling 4): IEP PMID:14550772
- Sox2 (SRY-box transcription factor 2): IEP PMID:32029747
- Src (SRC proto-oncogene, non-receptor tyrosine kinase): IEP PMID:12655602

Further genes annotated to more specific terms (141):
- Mc4r (melanocortin 4 receptor)
- Nmnat1 (nicotinamide nucleotide adenylyltransferase 1)
- Mir21 (microRNA 21)
- Serpinf1 (serpin family F member 1)
- Grin2b (glutamate ionotropic receptor NMDA type subunit 2B)
- Mir182 (microRNA 182)
- Nefl (neurofilament light chain)
- Pcsk5 (proprotein convertase subtilisin/kexin type 5)
- Hgf (hepatocyte growth factor)
- Hsd3b1 (hydroxy-delta-5-steroid dehydrogenase, 3 beta- and steroid delta-isomerase 1)
- Hmgb1 (high mobility group box 1)
- Cacna1h (calcium voltage-gated channel subunit alpha1 H)
- Nts (neurotensin)
- Nlgn2 (neuroligin 2)
- Nlgn3 (neuroligin 3)
- Cers2 (ceramide synthase 2)
- Rarb (retinoic acid receptor, beta)
- Ccr2 (C-C motif chemokine receptor 2)
- Map2 (microtubule-associated protein 2)
- Gdnf (glial cell derived neurotrophic factor)
- Nefh (neurofilament heavy chain)
- Snw1 (SNW domain containing 1)
- Cacna1i (calcium voltage-gated channel subunit alpha1 I)
- Ptafr (platelet-activating factor receptor)
- Fgfr1 (Fibroblast growth factor receptor 1)
- Hmox1 (heme oxygenase 1)
- Hrh3 (histamine receptor H3)
- Cdkn1b (cyclin-dependent kinase inhibitor 1B)
- Bdnf (brain-derived neurotrophic factor)
- Plat (plasminogen activator, tissue type)
- Tlr2 (toll-like receptor 2)
- Fto (FTO, alpha-ketoglutarate dependent dioxygenase)
- Lrp1 (LDL receptor related protein 1)
- Slc17a8 (solute carrier family 17 member 8)
- Runx1 (RUNX family transcription factor 1)
- Tnf (tumor necrosis factor)
- Nos1ap (nitric oxide synthase 1 adaptor protein)
- Il10 (interleukin 10)
- Tslp (thymic stromal lymphopoietin)
- Pmp22 (peripheral myelin protein 22)
- Gpx3 (glutathione peroxidase 3)
- Mir221 (microRNA 221)
- Il1b (interleukin 1 beta)
- Serpine1 (serpin family E member 1)
- Reg3b (regenerating family member 3 beta)
- Timp3 (TIMP metallopeptidase inhibitor 3)
- Ptn (pleiotrophin)
- Myh4 (myosin heavy chain 4)
- Lamp2 (lysosome associated membrane protein 2)
- Slc17a7 (solute carrier family 17 member 7)
- Scn10a (sodium voltage-gated channel alpha subunit 10)
- Kcnj8 (potassium inwardly-rectifying channel, subfamily J, member 8)
- Pdgfra (platelet derived growth factor receptor alpha)
- Oprl1 (opioid related nociceptin receptor 1)
- Abcc9 (ATP binding cassette subfamily C member 9)
- Agt (angiotensinogen)
- Rara (retinoic acid receptor, alpha)
- Ranbp1 (RAN binding protein 1)
- Casp12 (caspase 12)
- Ngf (nerve growth factor)
- Gfra3 (GDNF family receptor alpha 3)
- Cx3cr1 (C-X3-C motif chemokine receptor 1)
- Nefm (neurofilament medium chain)
- Amigo3 (adhesion molecule with Ig like domain 3)
- Bdkrb1 (bradykinin receptor B1)
- Jam3 (junctional adhesion molecule 3)
- Rangap1 (RAN GTPase activating protein 1)
- Akap12 (A-kinase anchoring protein 12)
- Cat (catalase)
- Casp8 (caspase 8)
- Jak1 (Janus kinase 1)
- Hspa1b (heat shock protein family A (Hsp70) member 1B)
- Gc (vitamin D binding protein)
- Tlr4 (toll-like receptor 4)
- Ppargc1a (PPARG coactivator 1 alpha)
- Bdkrb2 (bradykinin receptor B2)
- Cyp17a1 (cytochrome P450, family 17, subfamily a, polypeptide 1)
- Casp3 (caspase 3)
- Crlf2 (cytokine receptor-like factor 2)
- Apoe (apolipoprotein E)
- Qars1 (glutaminyl-tRNA synthetase 1)
- Nfkbia (NFKB inhibitor alpha)
- Nrg1 (neuregulin 1)
- C3 (complement C3)
- Capn1 (calpain 1)
- Pdgfrb (platelet derived growth factor receptor beta)
- Rgma (repulsive guidance molecule BMP co-receptor a)
- Icam1 (intercellular adhesion molecule 1)
- Il1rn (interleukin 1 receptor antagonist)
- Ccl2 (C-C motif chemokine ligand 2)
- Sod1 (superoxide dismutase 1)
- Plau (plasminogen activator, urokinase)
- Apoa1 (apolipoprotein A1)
- Cav1 (caveolin 1)
- Mir381 (microRNA 381)
- Kcnc4 (potassium voltage-gated channel subfamily C member 4)
- Fubp1 (far upstream element binding protein 1)
- Ngfr (nerve growth factor receptor)
- Bloc1s2 (biogenesis of lysosomal organelles complex-1, subunit 2)
- Cacna1d (calcium voltage-gated channel subunit alpha1 D)
- Nf1 (neurofibromin 1)
- Mmp9 (matrix metallopeptidase 9)
- Fas (Fas cell surface death receptor)
- Grin1 (glutamate ionotropic receptor NMDA type subunit 1)
- Rchy1 (ring finger and CHY zinc finger domain containing 1)
- Oprm1 (opioid receptor, mu 1)
- Mag (myelin-associated glycoprotein)
- Mtor (mechanistic target of rapamycin kinase)
- Kars1 (lysyl-tRNA synthetase 1)
- Kcnj11 (potassium inwardly-rectifying channel, subfamily J, member 11)
- Crcp (CGRP receptor component)
- Cnr2 (cannabinoid receptor 2)
- Trpv1 (transient receptor potential cation channel, subfamily V, member 1)
- Ran (RAN, member RAS oncogene family)
- Dnmt3a (DNA methyltransferase 3 alpha)
- Abcc8 (ATP binding cassette subfamily C member 8)
- Crh (corticotropin releasing hormone)
- Ccl5 (C-C motif chemokine ligand 5)
- Gch1 (GTP cyclohydrolase 1)
- Dbn1 (drebrin 1)
- Casp7 (caspase 7)
- Mpz (myelin protein zero)
- Sigmar1 (sigma non-opioid intracellular receptor 1)
- Calca (calcitonin-related polypeptide alpha)
- Il6 (interleukin 6)
- Gfra1 (GDNF family receptor alpha 1)
- Tnfrsf1a (TNF receptor superfamily member 1A)
- Cyp11a1 (cytochrome P450, family 11, subfamily a, polypeptide 1)
- Mir96 (microRNA 96)
- Elavl4 (ELAV like RNA binding protein 4)
- Mir222 (microRNA 222)
- Jun (Jun proto-oncogene, AP-1 transcription factor subunit)
- Il6r (interleukin 6 receptor)
- Capn2 (calpain 2)
- Pcna (proliferating cell nuclear antigen)
- Creb1 (cAMP responsive element binding protein 1)
- Rxra (retinoid X receptor alpha)
- Gsk3b (glycogen synthase kinase 3 beta)
- Rpsa (ribosomal protein SA)
- Tnfrsf1b (TNF receptor superfamily member 1B)
- Adrb2 (adrenoceptor beta 2)
